Relations of Homo sapiens BRAP in curated interaction databases, through Pathway Commons

BRAP interacts with AKAP3 (IntAct/BioGRID) [PMID 25820252]; APOA1 (IntAct/BioGRID) [PMID 25820252]; ATMIN (IntAct/BioGRID) [PMID 25820252]; BRAF (BioGRID) [PMID 18332145]; BRCA1 (IntAct/BioGRID/HPRD) [PMID 8955125, 9497340]; BRCC3 (BioGRID) [PMID 35831314]; BRK1 (IntAct/BioGRID) [PMID 25820252]; CAND1 (BioGRID) [PMID 35831314]; CCDC30 (IntAct/BioGRID) [PMID 25820252]; CDC14A (BioGRID) [PMID 19152073]; CDKN1A (BioGRID) [PMID 15340083]; CENPF (HPRD) [PMID 9497340]; CFH (BioGRID) [PMID 34943047]; CNKSR1 (HPRD) [PMID 14724641]; CPLANE1 (IntAct) [PMID 25820252]; CUL1 (BioGRID) [PMID 23554956]; CUL2 (IntAct/BioGRID) [PMID 21145461]; CUL3 (BioGRID) [PMID 35563538]; DCUN1D1 (BioGRID) [PMID 35831314]; DDB1 (IntAct) [PMID 10777491]; DNAJC2 (BioGRID) [PMID 33957083]; DNMT1 (IntAct/BioGRID) [PMID 25820252]; EEF2K (BioGRID) [PMID 25820252]; EFHC1 (IntAct/BioGRID) [PMID 25820252, 28514442, 33961781]; EGLN3 (BioGRID) [PMID 26972000].
BRAP interacts with FAM184A (IntAct/BioGRID) [PMID 25820252]; FBXO2 (BioGRID) [PMID 25820252]; FBXO28 (IntAct) [PMID 25820252]; FBXO7 (BioGRID) [PMID 35831314]; GBF1 (BioGRID) [PMID 31519766]; HMG20A (IntAct/BioGRID) [PMID 23707952, 25820252]; HNF4A (BIND) [PMID 14988562]; HRAS (BIND/IntAct/BioGRID/HPRD) [PMID 14724641]; HSPA1A (BioGRID) [PMID 32687490]; HSPA1B (BioGRID) [PMID 32687490]; HSPA7 (BioGRID) [PMID 32687490]; IKBKB (BioGRID) [PMID 21670849]; ISG15 (BioGRID) [PMID 34599178]; KBTBD4 (BioGRID) [PMID 33417871]; KIAA1549 (BioGRID) [PMID 18332145]; KLHDC3 (IntAct/BioGRID) [PMID 26186194, 28514442, 33961781]; KSR1 (IntAct/BioGRID) [PMID 14724641, 18332145, 18796711]; MAP2K1 (BioGRID) [PMID 18332145]; MIB1 (BioGRID) [PMID 31462741]; NAA40 (BioGRID) [PMID 33916271]; NEDD8 (BioGRID) [PMID 23554956]; NFKBIB (BioGRID) [PMID 21670849]; NUMA1 (IntAct/BioGRID) [PMID 23707952, 25820252]; OTULIN (BioGRID) [PMID 31541095]; PHLPP1 (IntAct/BioGRID) [PMID 25820252].
BRAP interacts with PPIE (BioGRID) [PMID 27684187]; PPP2R5A (BioGRID) [PMID 35831314]; PPP2R5E (BioGRID) [PMID 35831314]; PRKN (BioGRID) [PMID 35256949]; PRODH (IntAct/BioGRID) [PMID 28514442, 33961781]; RAF1 (BioGRID) [PMID 18332145]; RBM12 (IntAct/BioGRID) [PMID 25820252]; RCHY1 (BioGRID) [PMID 35831314]; RNF20 (BioGRID) [PMID 35831314]; RNF40 (BioGRID) [PMID 35831314]; SEC61B (HPRD) [PMID 10777491]; SERPINB13 (IntAct/BioGRID) [PMID 28514442, 33961781]; SHCBP1L (IntAct/BioGRID) [PMID 25820252]; SKP2 (BioGRID) [PMID 28768199]; SMARCE1 (IntAct/BioGRID) [PMID 25820252]; SPRTN (IntAct/BioGRID) [PMID 26496610]; SRSF11 (BioGRID) [PMID 35831314]; STUB1 (BioGRID) [PMID 35831314]; SYNE1 (BioGRID) [PMID 23707952, 25820252]; SYNE2 (IntAct/BioGRID) [PMID 23707952, 25820252]; SYVN1 (BioGRID) [PMID 35488871]; TANC2 (IntAct/BioGRID) [PMID 25820252]; TEKTL1 (IntAct/BioGRID) [PMID 25820252]; TEX35 (IntAct/BioGRID) [PMID 25820252]; TRAF2 (BioGRID) [PMID 35831314].
BRAP interacts with TRIM41 (IntAct/BioGRID) [PMID 22493164]; TRIM55 (IntAct/BioGRID) [PMID 22493164]; TRIM8 (IntAct/BioGRID) [PMID 22493164]; TWIST1 (IntAct/BioGRID) [PMID 21983900]; UBB (IntAct/BioGRID) [PMID 25820252]; UBC (IntAct/BioGRID) [PMID 17550899, 25820252, 28190767, 28768733]; UBE2D2 (BioGRID) [PMID 29643511]; UBE2H (IntAct/BioGRID) [PMID 19549727]; UBE2L3 (BioGRID) [PMID 29643511]; USP15 (BioGRID) [PMID 23105109]; USP4 (BioGRID) [PMID 23105109]; VIM (BioGRID) [PMID 35831314]; VPS33B (BioGRID) [PMID 29778605]; YJU2 (IntAct/BioGRID) [PMID 32296183]; ZNF382 (IntAct/BioGRID) [PMID 25820252]; ZNF479 (IntAct/BioGRID) [PMID 25820252]; ZNF521 (IntAct/BioGRID) [PMID 25820252]; ZNF526 (IntAct/BioGRID) [PMID 26496610].